# Abnormal tracheobronchial morphology

Organism: Homo sapiens
Source: Human Phenotype Ontology gene annotations
Further genes annotated only to more specific terms: 399

Genes with this phenotype in their diseases (2):
- HLA-DPB1 (major histocompatibility complex, class II, DP beta 1): Chronic beryllium disease (ORPHA:133, frequent)
- RAI1 (retinoic acid induced 1): Smith-Magenis syndrome (ORPHA:819, very frequent); Smith-Magenis syndrome (OMIM:182290, frequent)

Identifier: HP:0005607
Synonyms: Tracheobronchial anomalies
Parent terms: is a Abnormal respiratory system morphology
Child terms with annotated genes: Abnormal tracheal morphology (177); Abnormal bronchus morphology (233); Neoplasm of the tracheobronchial system (23)
